Compound: PD082602
Species: Homo sapiens
Database: Probes & Drugs

Targets (4):
- MC4R (melanocortin 4 receptor): cellular pActivity 7.82
- MC5R (melanocortin 5 receptor): cellular pActivity 6.14
- MC3R (melanocortin 3 receptor): cellular pActivity 5.85
- MC1R (melanocortin 1 receptor): cellular pActivity 5.64
